Phenotype: posterior cerebral vein
Species: Danio rerio
Database: ZFIN single-gene phenotypes, by affected structure or process
Description: Vein that drains the dorsal longitudinal vessel and the caudal portions of the venous capillary network of the medulla oblongata.
Identifier: ZFA:0005027
Synonyms: caudal cerebral vein; PCeV
Parent terms: is a anatomical entity; is a vein; part of brain vasculature
Aspect: zebrafish anatomy

Genes whose perturbation gives this phenotype (2):
- rnf213a (ring finger protein 213a): (branchiness) rnf213a<zf1061/zf1061>; sd2Tg; zf531Tg ZDB-PUB-200422-31; (branchiness) rnf213a<zf1060/zf1060>; sd2Tg; zf531Tg ZDB-PUB-200422-31
- apoeb (apolipoprotein Eb): (decreased width) apoeb<sih4/sih4>; y1Tg ZDB-PUB-221029-9
